Disease: methylmalonic aciduria and homocystinuria type cblF
Species: Homo sapiens
Database: Rat Genome Database disease ontology annotations
Description: A methylmalonic acidemia that is characterized by the accumulation of cobalamin in lysosomes which is then unable to synthesize the cofactors adenosylcobalamin (AdoCbl) and methylcobalamin (MeCbl) and that has material basis in homozygous or compound heterozygous mutation in the LMBRD1 gene on chromosome 6q13.
Identifier: DOID:0050717
Synonyms: cblF; cobalamin F deficiency; cobalamin F disease; defect in lysosomal release of cobalamin; MAHCF; Methylmalonic Acidemia and Homocystinuria, CblF Type
Parent terms: is a Methylmalonic Aciduria and Homocystinuria
Evidence codes: EXP inferred from experiment; IAGP association of genotype and phenotype

Genes annotated directly (1):
- LMBRD1 (LMBR1 domain containing 1): EXP from CTD PMID:22922874; IAGP from ClinVar; IAGP from OMIM; 7 more
